Outer mitochondrial membrane protein complex
Homo sapiens, Enrichr library Jensen COMPARTMENTS

Set type: proteins located in a subcellular compartment
Resource: http://compartments.jensenlab.org/

Genes (10):
ANKZF1 SAMM50 TOMM20 TOMM20L TOMM22 TOMM40 TOMM5 TOMM6 TOMM7 TOMM70
